Phenotype: Abdominal wall defect
Species: Homo sapiens
Database: Human Phenotype Ontology gene annotations
Description: An incomplete closure of the abdominal wall.
Identifier: HP:0010866
Synonyms: Congenital anterior abdominal wall defect
Parent terms: is a Abnormal abdominal wall morphology
Child terms with annotated genes: Gastroschisis (3); Hernia of the abdominal wall (544); Cloacal abnormality (1); Thoracoabdominal wall defect (1)
Further genes annotated only to more specific terms: 546

Genes with this phenotype in their diseases (3):
- HYMAI (hydatidiform mole associated and imprinted): Paternal uniparental disomy of chromosome 6 syndrome (ORPHA:96191, occasional)
- PLAGL1 (PLAG1 like zinc finger 1): Paternal uniparental disomy of chromosome 6 syndrome (ORPHA:96191, occasional)
- STS (steroid sulfatase): Syndromic recessive X-linked ichthyosis (ORPHA:281090, occasional)
